Cell type: Leukocyte, Liver
Species: Mus musculus
Database: CellMarker 2.0
Cell Ontology: CL:0000738
Papers: Transcriptional Dynamics of Hepatic Sinusoid-Associated Cells After Liver Injury. Hepatology (Baltimore, Md.) 2020 (PMID 32145072)
Tissue: Liver
Condition: normal

Marker genes (1):
- Cd68 (CD68 antigen): experiment (PMID 32145072)
